microRNA set: positive regulation of cardiac muscle cell proliferation
Species: Homo sapiens
Database: miEAA, miRPathDB GO Biological process mature

microRNAs (29):
hsa-miR-92b-3p, hsa-let-7b-5p, hsa-miR-196b-5p, hsa-miR-144-3p, hsa-miR-363-3p, hsa-miR-668-3p, hsa-miR-296-5p, hsa-miR-181a-5p, hsa-miR-101-3p, hsa-miR-195-5p, hsa-miR-582-5p, hsa-miR-135b-5p, hsa-miR-203a-3p, hsa-miR-214-3p, hsa-miR-25-3p, hsa-miR-200c-3p, hsa-miR-499a-3p, hsa-miR-15b-5p, hsa-miR-200a-3p, hsa-miR-133b, hsa-miR-199a-3p, hsa-miR-6838-5p, hsa-miR-497-5p, hsa-miR-367-3p, hsa-miR-200b-3p,
hsa-miR-140-5p, hsa-miR-424-5p, hsa-miR-15a-5p, hsa-miR-141-3p
